Organism: Canis lupus familiaris
Source: Gene Ontology annotations
Aspect: biological process
Evidence codes: IEA electronic annotation; ISS sequence or structural similarity

Genes annotated directly (4):
- BLM (BLM RecQ like helicase): involved in, IEA
- HMGB1 (high mobility group box 1): involved in, ISS
- MTERF1 (mitochondrial transcription termination factor 1): involved in, IEA
- WRN (WRN RecQ like helicase): involved in, IEA

GO term: DNA geometric change
The process in which a transformation is induced in the geometry of a DNA double helix, resulting in a change in twist, writhe, or both, but with no change in linking number. Includes the unwinding of double-stranded DNA by helicases.
Identifier: GO:0032392
Parent terms: is a DNA conformation change
